Organism: Homo sapiens
Source: miEAA, miRTarBase mature

microRNAs (4):
hsa-miR-103a-3p hsa-miR-107 hsa-miR-1178-3p hsa-miR-6749-5p

microRNA set: CYP2C8
